Organism: Mus musculus
Source: miEAA, miRTarBase mature

microRNAs (4):
mmu-miR-539-3p, mmu-miR-669f-3p, mmu-miR-188-5p, mmu-miR-381-3p

microRNA set: Olfr658
